Compound: 1,4-Diaminoanthraquinone
Species: Homo sapiens
Database: DSigDB
Evidence: PubChem bioassay activity

Targets (2):
- AHR (aryl hydrocarbon receptor): Potency 6.1131 uM; AhR Potency (uM) 6.85896 uM
- NFE2L2 (NFE2 like bZIP transcription factor 2): Ratio Potency (uM) 6.85896 uM
